Organism: Rattus norvegicus
Source: Alliance of Genome Resources disease annotations
Evidence codes: IEA electronic annotation

Associated genes (1):
- Prpf6 (pre-mRNA processing factor 6): implicated via orthology, IEA based on PRPF6 (Hsa)

Disease: retinitis pigmentosa 60
A retinitis pigmentosa that has material basis in mutation in the PRPF6 gene on chromosome 20q13.33.
Identifier: DOID:0110411
Synonyms: RP60
Parent terms: is a autosomal dominant disease; is a retinitis pigmentosa
